Signature: Breast_Kim04_30genes
Species: Homo sapiens
Database: GeneSigDB
Description: Table 2. The Top 30 Most Significant Genes That can Discriminate the High-Risk Group from the Low-Risk Group
Tissue: Breast
Study organism: Human
Platform: Custom cDNA Array
Source paper: PMID 14768006, Table21

Genes (24):
- ABCA1 (ATP binding cassette subfamily A member 1)
- ADGRG6 (adhesion G protein-coupled receptor G6)
- APMAP (adipocyte plasma membrane associated protein)
- C6 (complement C6)
- C9 (complement C9)
- CACNB3 (calcium voltage-gated channel auxiliary subunit beta 3)
- CD5L (CD5 molecule like)
- CFL2 (cofilin 2)
- CP (ceruloplasmin)
- CPB2 (carboxypeptidase B2)
- DYRK3 (dual specificity tyrosine phosphorylation regulated kinase 3)
- IL1RAP (interleukin 1 receptor accessory protein)
- MDK (midkine)
- MRC1 (mannose receptor C-type 1)
- MT1B (metallothionein 1B)
- MT1E (metallothionein 1E)
- MYO1B (myosin IB)
- NAT2 (N-acetyltransferase 2)
- PCDH17 (protocadherin 17)
- PROS1 (protein S)
- SERPINC1 (serpin family C member 1)
- SRD5A2 (steroid 5 alpha-reductase 2)
- UAP1 (UDP-N-acetylglucosamine pyrophosphorylase 1)
- USP10 (ubiquitin specific peptidase 10)
